Organism: Macaca mulatta
Source: Gene Ontology annotations
Aspect: biological process
Evidence codes: IEA electronic annotation

Genes annotated directly (1):
- RAC2 (Rac family small GTPase 2): involved in, IEA

Further genes annotated to more specific terms (6):
PGF, SWAP70, VEGFA, VEGFB, VEGFC, VEGFD

GO term: regulation of mast cell chemotaxis
Any process that modulates the rate, frequency or extent of mast cell chemotaxis. Mast cell chemotaxis is the movement of a mast cell in response to an external stimulus.
Identifier: GO:0060753
Parent terms: is a regulation of leukocyte chemotaxis
Regulates: regulates mast cell chemotaxis
Child terms with annotated genes: positive regulation of mast cell chemotaxis (6)
